autosomal dominant nonsyndromic deafness 48
Homo sapiens, Rat Genome Database disease ontology annotations

An autosomal dominant nonsyndromic deafness that is characterized by postlingual onset with progressive hearing loss and has material basis in variation in the chromosome region 12q13-q14.

Identifier: DOID:0110571
Synonyms: autosomal dominant deafness 48; DFNA48
Parent terms: is a autosomal dominant nonsyndromic deafness
Evidence codes: EXP inferred from experiment

Genes annotated directly (1):
- MYO1A (myosin IA): EXP from CTD
